Organism: Canis lupus familiaris
Source: Gene Ontology annotations
Aspect: molecular function
Evidence codes: IEA electronic annotation

Genes annotated directly (1):
- TRH: enables, IEA

GO term: thyrotropin-releasing hormone activity
The action characteristic of thyrotropin-releasing hormone (TRH), a hormone released by the mammalian hypothalamus into the hypophyseal-portal circulation in response to neural and/or chemical stimuli. Upon receptor binding, TRH increases the secretion of thyroid-stimulating hormone by the anterior pituitary.
Identifier: GO:0008437
Synonyms: thyrotropin releasing hormone activity; TRH activity
Parent terms: is a hormone activity
